termination of RNA polymerase II transcription, poly(A)-coupled
Aspergillus nidulans FGSC A4, Gene Ontology annotations

An RNA polymerase II transcription termination process in which cleavage and polyadenylylation of the mRNA 3' end are coupled to transcription termination.

Identifier: GO:0030846
Parent terms: is a termination of RNA polymerase II transcription
Aspect: biological process
Evidence codes: IBA biological aspect of ancestor; IEA electronic annotation

Genes annotated directly (2):
- ANIA_05124 (putative mRNA cleavage factor complex component Pcf11): involved in, IBA
- rai1: involved in, IEA
